microRNA set: mir-667
Organism: Rattus norvegicus
Source: miEAA, miRBase Family precursor

microRNAs (1):
- rno-mir-667
